# BX-912

Organism: Homo sapiens
Source: DGIdb

Targets (5):
- CHEK1 (checkpoint kinase 1): inhibitor; GuideToPharmacology
- CDK2 (cyclin dependent kinase 2): inhibitor; GuideToPharmacology
- KDR (kinase insert domain receptor): inhibitor; GuideToPharmacology
- PDPK1 (3-phosphoinositide dependent protein kinase 1): inhibitor; GuideToPharmacology
- GSK3B (glycogen synthase kinase 3 beta): inhibitor; GuideToPharmacology
